Organism: Saccharomyces cerevisiae
Source: YeastEnrichr library InterPro Domains 2019
Set type: genes whose proteins contain a domain or belong to a family

Genes (9):
- HMRA1 (Hmra1p)
- TOS8 (Tos8p)
- YHP1 (Yhp1p)
- HMRA2 (homeodomain mating type protein a2)
- HMLALPHA2 (homeodomain mating type protein alpha2)
- PHO2 (Pho2p)
- YOX1 (Yox1p)
- CUP9 (Cup9p)
- MATALPHA2 (homeodomain mating type protein alpha2)

Gene set: Homeobox domain
